Gene list: PMC10319845-mmc5.xlsx-siRelA RNAseq-siRelA Up
Species: Homo sapiens
Database: Enrichr library Rummagene signatures
Study: PMC10319845
Set type: gene sets mined from supplementary tables of open-access papers
Resource: https://rummagene.com/

Labelled up (652):
NPTXR, PIP5KL1, ARRDC1, VWA1, STXBP5, AFAP1L2, IFIH1, LMLN, ALOX5, KBTBD7, OTUD5, COL1A1, CHIC1, CC2D1B, SLC48A1, PEG10, CARNMT1, HMOX1, UBA7, ADGRE2, TFAM, CTNNB1, ZNF362, ADAM17, IFI44,
KLHL15, TTC17, ME1, CLIC3, NIPSNAP1, HID1, ANKFY1, SLC22A5, XIAP, CSRNP3, TTC3, AKR1C2, FIG4, TGFBI, IFIT1, TSC1, TNNT1, HIPK3, GSN, H2AX, AGR2, NEDD9, PTBP3, SMIM13, RNF213,
EXT1, NRSN2, RAB5B, L1CAM, SEC24A, SPIRE2, VSIG10, DHFR, CELSR2, TM9SF3, LFNG, TECPR2, PCYOX1L, CA12, TAF11, SPTBN1, SEC23A, KIF3C, P3H4, DDX60, SH3BP2, SPIRE1, MAGED1, LAMA5, MAP3K11,
CYB561, TMEM106B, COL7A1, TIMP4, ERCC6, TRIM14, CERT1, SYTL1, GOLGA1, RRM2, FSCN1, PIK3C2B, TBL1XR1, ASIC1, HSDL2, CHORDC1, ATOH8, B3GNT3, KCTD18, SH3D19, ACSF2, CAPN5, RCSD1, POC1B, GM2A,
PTK2, TMEM263, OSBPL5, ANGPT1, RNF208, EXOC4, MED19, YPEL3, CERCAM, CDC25B, PBX1, POLE3, HEG1, CNOT6, VKORC1L1, ACBD5, NACC2, VCL, NAV1, ADORA1, LPIN2, MAP3K12, TTYH3, HINT3, PIK3R1,
CBX5, OTUB2, OASL, S1PR2, GCC2, GBA1, TNS2, RTKN, ADAMTS15, SGPL1, BMP4, SEL1L, SLC16A13, MAP1B, DCAF5, TUBA4A, DNM1, STXBP3, CPT1C, EVI5, PLEKHB1, SEPSECS, KDM5B, RDH10, TRANK1,
FAM234B, AMDHD1, SIGIRR, RMDN1, MAP3K14, AP2A1, PAN2, IER5L, ATF7, PBXIP1, SEMA3F, NECAP1, ANGPTL2, PIMREG, CMKLR1, MTMR11, CD22, ABI2, RAB3D, TUBA1A, FBN1, RAVER2, NPAS1, MAGED2, SEMA6B,
NUMA1, SYNE2, FUT4, KLHL22, COL8A1, TMEM38A, HSPG2, FBXO2, DBR1, PXK, MST1R, PDE4B, KLF13, BMF, LPAR2, ABCC3, SLC17A5, RRAGD, LRP1, SPINT1, TAF13, FHIP2A, MMP11, ARL8A, ARHGEF40,
RTL8B, PIP5K1C, SLC35B4, RGS4, ARMCX2, CLSTN3, GPER1, IDH1, POLR3G, LZTS2, SMN1, RPH3AL, RTN4R, GGCX, CA11, RXRB, ID1, NOL4L, SORCS2, BROX, PNRC1, ADGRF1, THBS1, OTULINL, RB1,
TLK1, EEIG1, ALDH3B1, AKR1C4, UBE2H, MAP9, ABCA7, CPNE2, KIF3B, FNIP1, ZCCHC24, PKD2, RTL8C, MYORG, EBF4, SORL1, LMNB1, SYNPO, SPDEF, CYTH4, FUCA1, CREBRF, TBC1D2B, CDKN1B, RBM7,
SLC25A13, ECHDC1, GALNT10, ARL1, SLC44A1, RPA1, GIGYF1, KRT19, ADAM19, SLC36A1, TPP1, CARHSP1, ATP5PB, TNRC6B, VAC14, DHX58, AGO2, NDC80, NEU1, TMEM181, CUL9, PTPN12, CCNF, ZFHX3, LAPTM5,
SLC7A11, DYRK1B, PPP3CA, RAB8B, BFSP1, TNS4, PITHD1, EI24, SECTM1, SSH3, ATXN1, RUSF1, EDEM3, ASAH1, DIP2B, FAM234A, CYBRD1, HGSNAT, EPDR1, MLLT6, CDK15, PCNX2, NEURL1B, PRKACB, CDC42BPG,
RC3H2, DHFR2, DNAJB14, RAB14, CERS4, VIPR1, CHST12, VSTM2L, COPB2, ITGB4, IRX5, FBXL20, WDTC1, BAP1, NAPRT, ZC3H18, SRGAP2, RTL8A, SLC38A7, PSAP, CCDC107, CDC14A, CALD1, C1QTNF6, TRA2A,
PTCH1, MID1, TRIM37, GCLM, NR3C1, SBF2, NRP1, PRR12, ORAI3, SHC3, RNF149, MAP2K6, LMO7, ANKEF1, IQSEC2, SIPA1, C5, ASB13, ALDH3A2, AKNA, CHD8, MIER1, NCOA2, CCNE2, SEMA7A,
EMC2, NOXA1, KITLG, NMRK1, CNOT11, STAT2, DNAJB4, APOL1, NCKAP5L, NUP210, DDX52, ZMYM3, G6PD, POMT2, VPS41, E2F1, MIDN, BRF1, ARHGEF10L, NDUFAF3, MED20, KCNAB2, STK38L, COL4A2, CEP250,
AGO4, PLXNA3, RAB37, RAP1GAP, NMNAT2, LRRC15, IFIT1B, B3GALT6, ZNFX1, ACSS1, LAMA3, RNF224, TNS1, DPY19L4, CDC34, LANCL1, COL5A1, VGLL3, AVL9, ERLEC1, SNN, DGLUCY, DCUN1D4, HNRNPUL1, HMGCS1,
CYSRT1, MMP14, SYT2, PIR, HS2ST1, CKAP4, ARAP3, ACSS2, XPNPEP3, SCNN1A, NNT, CEP192, OXSR1, VAT1, FRAS1, ELFN2, ZNF644, PIP4K2B, RGS14, LGR4, STAT6, PKN2, MANSC1, RNPEPL1, MYD88,
LTBP4, PHLDB1, E2F2, IFIT3, HECTD2, CRIM1, ZHX2, CCNJ, RALGAPB, AKR1C1, PGAP2, SKP2, RNF141, CHPF, MGAT4B, THBD, ADGRE5, TCAF1, FLVCR1, MELTF, ISG15, HVCN1, SARAF, RIC1, RECK,
DDR1, CGGBP1, ADAM9, MAPKAPK5, DEDD, CYC1, MXD3, HIP1, IFIT2, ADAR, ICA1, B3GNT9, SNCG, KDM5A, PCYOX1, WEE1, NADK2, MND1, KHNYN, GREB1, ADAM10, FDX1, HSDL1, SMARCA2, PSKH1,
MAP2, PRLR, ID3, KLHL24, CDK5, PARP4, PLCD3, LYN, FNDC3B, AFF3, ZMIZ1, FTH1, PLEKHH1, PKP3, TMEM37, SLC30A7, SCN1B, CRISPLD2, INTS8, KLHL36, STARD7, MAP3K1, GLMP, ARL6IP1, PAQR8,
PTPN4, FOXQ1, DBNDD1, R3HDM4, ARHGAP21, SESN3, AHNAK2, CYP4V2, IRS2, BRWD1, TXNIP, TNFRSF12A, SPRYD3, PRRC2B, EMD, IDUA, FKRP, BRD3, CPOX, AGTRAP, RAB17, PSMB2, UBE2K, SLC37A2, MARK4,
TBC1D16, RNF13, PDCD4, SMAD7, LCOR, CHD3, PPIC, SMN2, MCOLN3, CLU, DAZAP2, FAM8A1, NUCB1, ZNF652, TMEM229B, NLK, MAMDC2, STMN1, GALNT3, SLC40A1, CCDC191, POMT1, ZER1, AKR1C3, NCEH1,
SNX12, USP38, ADIPOR1, CLDN7, ABTB1, DPY19L1, RAI1, ARHGEF4, ANXA4, PAK1, LPCAT2, PLEKHG4, LAMB2, REXO1, COL1A2, FPR1, DLG5, EPB41L1, KCNK6, SPCS3, NHSL3, MYO18A, LRP5, RHOB, MXD4,
TRIB1, LRP8, CUEDC2, SPTAN1, BIRC8, EPHX1, CEMIP2, NEO1, FZD4, UAP1L1, HFE, DSTYK, COMMD2, CPEB2, CTSD, ZNF397, LUZP1, EXOC6B, MISP, PI4KA, EEF1A2, CYP2S1, JARID2, LLGL2, ALS2CL,
LMBRD1, ZNF76, GABPB2, HIKESHI, TRPC1, RGL2, HERC6, LTBP3, FAM222B, IL13RA1, ERAP1, RMND5A, RDH11, CNTNAP1, CALM3, COL18A1, FAT4, PTPN3, RETREG3, SLFN5, FAM135A, APOL2, KIAA0319L, TM7SF2, SACM1L,
MEGF9, SLC35F6, FBXO8, GALNT5, MRPS33, SH3TC2, DRAM2, DCK, RFK, SERBP1, CA2, GLI2, MEST, BMPR2, MAPRE2, MRS2, SCARA3, CYP1A1, HECW1, STING1, PLCD1, MOB4, FAM43A, SH3PXD2A, PTPRJ,
MEGF8, PRAG1
